Organism: Xenopus laevis
Source: Gene Ontology annotations
Aspect: molecular function
Evidence codes: IEA electronic annotation

Genes annotated directly (1):
- agk.L: enables, IEA

Further genes annotated to more specific terms (40):
sphk1.L, sphk2.L, pip4k2a.L, pi4k2b.S, pik3cb.L, pik3c2a.L, pip4k2c.L, dgkb.L, dgkd.S, pik3cb.S, pip4k2a.S, atm.L, dgka.L, pik3c3.L, pi4kb.L, dgkk.L, dgke.L, agk.S, pip5k1b.L, pi4k2b.L, pik3cg.S, pip5k1a.S, pip4k2b.S, pik3c2a.S, dgkz.S,
dgkq.L, pi4ka.L, pip5kl1.S, sphk2.S, pik3ca.S, pip4k2c.S, cerk.S, dgkq.S, pikfyve.L, pip5k1c.S, pi4k2a.L, dgke.S, dgkd.L, pi4ka.S, pip4k2b.L

GO term: lipid kinase activity
Catalysis of the phosphorylation of a simple or complex lipid.
Identifier: GO:0001727
Parent terms: is a kinase activity
Child terms with annotated genes: ceramide kinase activity (3); ATP-dependent diacylglycerol kinase activity (12); sphingosine kinase activity (3); phosphatidylinositol kinase activity (25)
